Organism: Gallus gallus
Source: Gene Ontology annotations
Aspect: molecular function
Evidence codes: IBA biological aspect of ancestor; IEA electronic annotation

Genes annotated directly: enables, IEA (9):
- ARFGEF1 (ADP ribosylation factor guanine nucleotide exchange factor 1)
- AKAP11 (A-kinase anchoring protein 11)
- KCNQ1 (potassium voltage-gated channel subfamily Q member 1)
- ACBD3 (acyl-CoA binding domain containing 3)
- GSKIP (GSK3B interacting protein)
- EZR (ezrin)
- ARFGEF2 (ADP ribosylation factor guanine nucleotide exchange factor 2)
- RYR2 (ryanodine receptor 2)
- AKAP19 (A-kinase anchoring protein 19)

Genes annotated directly: enables, IBA (7):
- AKAP5 (A-kinase anchoring protein 5)
- PRRC1 (proline rich coiled-coil 1)
- WASF2 (WAS protein family member 2)
- WASF3 (WASP family member 3)
- A0A8V0X4F3
- AKAP8L (A-kinase anchoring protein 8 like)
- WASF3L (WASP family member 3 like)

Genes annotated directly: enables, IBA; IEA (4):
- AKAP1 (A-kinase anchoring protein 1)
- AKAP7 (A-kinase anchoring protein 7)
- AKAP8 (A-kinase anchor protein 8-like)
- AKAP9 (A-kinase anchoring protein 9)

GO term: protein kinase A regulatory subunit binding
Binding to one or both of the regulatory subunits of protein kinase A.
Identifier: GO:0034237
Synonyms: PKA regulatory subunit binding
Parent terms: is a protein kinase A binding
